# molecular_function

Organism: Dictyostelium discoideum
Source: Gene Ontology annotations
Aspect: molecular function
Further genes annotated only to more specific terms: 5590
Evidence codes: ND no data

A molecular process that can be carried out by the action of a single macromolecular machine, usually via direct physical interactions with other molecular entities. Function in this sense denotes an action, or activity, that a gene product (or a complex) performs.

Genes annotated directly: enables, ND (1999):
stt3, DDB_G0292742, DDB_G0281735, DDB_G0268478, DDB_G0295839, DDB_G0281967, fam63B, DDB_G0275825, DDB_G0283513, DDB_G0279011, psiG-1, DDB_G0284937, DDB_G0287341, DDB_G0291580, DDB_G0280855, tgrO1, tgrF1, orcB, DDB_G0273311, DDB_G0289495, DDB_G0274581, tspD, DDB_G0269300, DDB_G0268506, adcF,
DDB_G0281911, DDB_G0289041, vps13F, DDB_G0295773, DDB_G0280327, DDB_G0290753, DDB_G0278881, ponM, DDB_G0271840, DDB_G0284105, fam96B, DDB_G0294617, tspA, DDB_G0290647, DDB_G0281937, vps52A, DDB_G0280927, DDB_G0277739, jcdC, hspG8, gnt12, DDB_G0295701, jcdB, DDB_G0282135, psaB,
DDB_G0278707, DDB_G0293048, DDB_G0287735, DDB_G0272752, DDB_G0292526, tmem184B, hspG12, DG1041, DDB_G0269944, DDB_G0274283, DDB_G0287511, expl1, DDB_G0293208, cog3, DDB_G0288577, DDB_G0277619, tmcC, DDB_G0284357, expl8, nol9, DDB_G0289961, DDB_G0280949, DDB_G0282633, tmem164, DDB_G0290037,
DDB_G0279099, DDB_G0270328, DDB_G0287967, DDB_G0293946, swp1, DDB_G0274481, DDB_G0290983, DDB_G0292416, DDB_G0269008, DDB_G0277657, DDB_G0269546, bud13, DDB_G0280725, DDB_G0295779, pex3, DDB_G0278767, DDB_G0292228, DDB_G0271770, DDB_G0281695, vps39, DDB_G0282237, DDB_G0277971, DDB_G0282267, DDB_G0285893, mak16l,
DDB_G0273965, uox, alrD, gtpbp3, DDB_G0285243, DDB_G0278819, DDB_G0293680, tgrM1, DDB_G0273091, DDB_G0274629, DDB_G0277233, DDB_G0287951, dia2, DDB_G0268158, pigH, tgrA3, DDB_G0287385, anapc2, tmem14B, fscJ, DDB_G0288371, DDB_G0288089, DDB_G0271062, DDB_G0295685, DDB_G0272094,
DDB_G0284675, itfg1, DDB_G0287845, mapbpip, DDB_G0287407, DDB_G0285595, DDB_G0268462, sigL-2, DDB_G0292746, DDB_G0274459, psmD9, DDB_G0295847, DDB_G0281961, DDB_G0272472, DDB_G0272228, nedd8, utp20, DDB_G0286463, psmF1, hssA, DDB_G0285621, prp18, DDB_G0289939, sybA, DDB_G0275033,
grn, colD, DDB_G0272654, DDB_G0290767, DDB_G0285773, DDB_G0277391, osbK, DDB_G0289171, DDB_G0271822, vps25, DDB_G0283515, DDB_G0281273, DDB_G0268624, tgrK2, DDB_G0278059, dmpA, psmD14, DDB_G0273577, exdl2A, tgrE1, tssc1, DDB_G0293162, pwp1, gerB, DDB_G0278793,
med19, coq4, timm16, DDB_G0289731, tgrM2, DDB_G0272368, DDB_G0278585, rps26, nol1, sun2, DDB_G0274915, DDB_G0277729, fam96A, sf3b5, DDB_G0284773, DDB_G0292110, DDB_G0282585, DDB_G0280481, DDB_G0302676, gpt2, DDB_G0277239, thoc1, DDB_G0287257, DDB_G0295719, DDB_G0268500,
DDB_G0283697, DDB_G0288585, DDB_G0272140, pslA, cnrD, DDB_G0281621, fcf1, DDB_G0283429, DDB_G0279317, thoc7, DDB_G0281237, DDB_G0281295, DDB_G0280285, DDB_G0283311, DDB_G0280953, DDB_G0279761, DDB_G0284547, DDB_G0275259, jcdE, DDB_G0283245, DDB_G0286269, DDB_G0276247, DDB_G0273075, DDB_G0294587, DDB_G0288947,
DDB_G0280931, DDB_G0275807, spg1, npl4, DDB_G0288299, DDB_G0285897, DDB_G0276755, fslD, DDB_G0290403, DDB_G0291670, DDB_G0273147, cnrM, DDB_G0288003, rlp24, DDB_G0278807, DDB_G0279173, DDB_G0277655, DDB_G0281625, sugt1, DDB_G0271934, DDB_G0275411, DDB_G0293380, abkC, DDB_G0291852, DDB_G0281583,
DDB_G0285775, DDB_G0287441, DDB_G0288005, DDB_G0276897, DDB_G0269092, DDB_G0271254, DDB_G0283913, DDB_G0279295, DDB_G0288141, DDB_G0280919, DDB_G0282315, DDB_G0283055, DDB_G0272720, DDB_G0293112, DDB_G0267866, DDB_G0291161, DDB_G0277645, DDB_G0281689, lvsD, ccdc25, DDB_G0283827, DDB_G0272512, DDB_G0284971, DDB_G0276161, DDB_G0276927,
DDB_G0289609, osbG, hspG4, DDB_G0281599, DDB_G0280811, DDB_G0288135, DDB_G0281853, DDB_G0272682, med12, cofC-2, DDB_G0269774, DDB_G0272006, ints6, wdr92, hus1, DDB_G0285619, DDB_G0295809, comC, DDB_G0282641, DDB_G0282667, DDB_G0284311, DDB_G0284127, DDB_G0267332, DDB_G0287701, DDB_G0278049,
DDB_G0268600, aqr, cupG, DDB_G0277813, DDB_G0292860, DDB_G0278953, DDB_G0280777, cnrG, tmem56B, DDB_G0276169, DDB_G0281193, tmem56A, gfm2, sf3b4, lyrm5, phbA, DDB_G0276433, celB, DDB_G0271996, wdr23, DDB_G0283421, DDB_G0287445, cwc15-2, DDB_G0288315, DDB_G0279047,
dph3, cycB, DDB_G0288133, DDB_G0280239, nle1, DDB_G0281201, psmD8-2, DDB_G0276165, DDB_G0277499, DDB_G0287063, DDB_G0272386, DDB_G0270588, DDB_G0288137, DDB_G0274751, utp23, DDB_G0290959, DDB_G0274813, DDB_G0280835, ctnnbl1, syn10, DDB_G0295749, DDB_G0273473, DidioMp30, DDB_G0293318, wdr89,
tmem184E, DDB_G0289443, DDB_G0278699, DDB_G0283911, DDB_G0268828, DDB_G0268712, DDB_G0278571, rpiA, osbJ, DDB_G0284809, DDB_G0268016, DDB_G0269046, DDB_G0291015, coq9, rps24, DDB_G0291374, DDB_G0273967, mgluS, DDB_G0285801, tgrR1, ampA, cln3, DDB_G0285143, spsA, DDB_G0272238,
DDB_G0279005, DDB_G0290555, DDB_G0271288, DDB_G0278557, DDB_G0289349, dicB, DDB_G0282209, DDB_G0276613, fscG, DDB_G0278975, crtp1, DDB_G0291428, DDB_G0271896, DDB_G0273739, DDB_G0273779, colB, dpm2-2, atg6A, DDB_G0280423, sybB, DDB_G0284915, DDB_G0278167, DDB_G0275859, DDB_G0288167, DDB_G0276095,
DDB_G0279043, DDB_G0285693, DDB_G0292058, DDB_G0268110, jcdD, DDB_G0293314, DidioMp35, tgrA5, DDB_G0276689, DDB_G0293534, DDB_G0277357, nat9, DDB_G0275875, DDB_G0268456, DDB_G0268498, ponF, trappc10-1, DDB_G0273551, DDB_G0288991, DDB_G0274693, prkag, DDB_G0282021, DDB_G0282285, DDB_G0281931, jcdI,
DDB_G0284219, DDB_G0274349, DDB_G0272058, DDB_G0293636, vps37, DDB_G0267726, rabV, DDB_G0290523, tgrA4, DDB_G0276239, DDB_G0279527, DDB_G0272716, hspG11, DDB_G0292188, DDB_G0285525, DDB_G0277097, DDB_G0276791, DDB_G0285095, DDB_G0273773, amiB, DDB_G0275665, DDB_G0277115, DDB_G0290231, DDB_G0294575, fslN,
DDB_G0280249, DDB_G0280233, DDB_G0287471, DDB_G0280103, DDB_G0284119, DDB_G0279815, DDB_G0293356, gcvH3, DDB_G0270664, tgrC4, DDB_G0270776, DDB_G0293336, DDB_G0288109, DDB_G0286299, DDB_G0295821, DDB_G0274439, cog5, DDB_G0292236, gpt6, xrcc2, DDB_G0281669, comF-1, DDB_G0276035, DDB_G0288027, DDB_G0281419,
DG1104, hspI, DDB_G0275383, DDB_G0278391, DDB_G0271988, DDB_G0287365, DDB_G0288419, ndufa6, gpt3, DDB_G0279673, atxn2, DDB_G0291408, xrcc4, vps55, DDB_G0281007, sgkD, DDB_G0291764, DDB_G0283639, DDB_G0283313, lvsG, DDB_G0284339, DDB_G0271238, DDB_G0274573, cupA, expl9,
DDB_G0280947, pkiA, commd3, DDB_G0274031, DDB_G0279119, DDB_G0273293, DDB_G0283107, lyrm1, DDB_G0280871, DDB_G0285411, DDB_G0283465, DDB_G0283711, clp1, DDB_G0293366, DDB_G0284907, sigK, DDB_G0279145, slrA, DDB_G0285603, DDB_G0295791, nol5a, DDB_G0292528, DDB_G0284979, DDB_G0290027, DDB_G0277423,
DDB_G0267930, DDB_G0285469, DDB_G0271824, DDB_G0269436, psmD8-1, jcdH, DDB_G0281251, DDB_G0295695, DDB_G0293026, maea, utp18, DDB_G0274893, rpl34, rabM, DDB_G0289407, DDB_G0285863, DDB_G0285615, DDB_G0293478, utp14, DDB_G0272849, DDB_G0273637, DDB_G0293788, maf1, DDB_G0276049, DDB_G0273961,
DDB_G0281003, DDB_G0293698, DDB_G0276921, DDB_G0295769, DDB_G0283667, DDB_G0268112, gfm1, DDB_G0292972, comF-2, DDB_G0271664, DDB_G0284843, DDB_G0293696, ksrA-2, DDB_G0273025, DDB_G0290903, trappc3, DDB_G0289949, DDB_G0270022, DDB_G0272927, DDB_G0268748, DDB_G0287603, DDB_G0282573, DDB_G0292202, DDB_G0289421, gdt6,
DDB_G0271722, DDB_G0270636, DDB_G0273613, DDB_G0276509, tspE, DDB_G0281913, sfbA, DDB_G0278269, DDB_G0289831, DDB_G0267508, tgrA2, DDB_G0269778, DDB_G0285617, DDB_G0282983, crtp3, DDB_G0290509, phlp3, slmo, DDB_G0294605, psiD, DDB_G0278313, hspJ, DDB_G0295693, DDB_G0289917, DDB_G0272728,
DDB_G0288579, pspA, fscF, cdc5l, DDB_G0273807, vps24, DDB_G0278529, DDB_G0280895, DDB_G0280951, DDB_G0281909, DDB_G0279907, DDB_G0292988, DDB_G0280051, DidioMp36, hspG6, DDB_G0283253, DDB_G0274169, DDB_G0286193, DDB_G0295799, DDB_G0286781, DDB_G0295819, DDB_G0284615, BRIP1, DDB_G0281915, cotD,
DDB_G0277951, bloc1s1, aspS1, DDB_G0285965, copZ1, gp130, DDB_G0273189, tgrK1, DDB_G0271132, cog2, cofC-1, rps23, DDB_G0270366, DDB_G0288941, DDB_G0295689, ncbp1, DDB_G0284097, thoc6, DDB_G0269686, DDB_G0293250, DDB_G0290639, DDB_G0284959, DDB_G0290063, DDB_G0278565, srsA,
ssr2, DDB_G0284927, tirA, DDB_G0267838, pks5, MYH, DDB_G0273955, hssB, DDB_G0283355, DDB_G0289695, hspM, DDB_G0283681, pigN, gol, ecd, DDB_G0291658, DDB_G0279437, DDB_G0283771, nedd8l1, act23, DDB_G0283625, DDB_G0291259, DDB_G0276099, lin9, DDB_G0294597,
psenA, DDB_G0282593, DDB_G0274735, rbbB, DDB_G0270410, DDB_G0292818, DDB_G0274025, DDB_G0270518, DDB_G0279499, DDB_G0288549, DDB_G0269000, DDB_G0267768, u2af1, med18, DDB_G0269564, prmt2, DDB_G0273589, DDB_G0290945, atg17, DDB_G0291572, DDB_G0271002, dlcA, alkB, DDB_G0290755, tmem167,
DDB_G0268028, DDB_G0275039, DDB_G0286393, raptor, DDB_G0289423, DDB_G0288813, vps52B, DDB_G0295473, DDB_G0289517, DDB_G0278045, syn6, osbB, DDB_G0280999, DDB_G0287737, DDB_G0283889, DDB_G0295785, DDB_G0285441, hspL, DDB_G0274825, DDB_G0283063, hspG9, bzpG, DDB_G0293476, DDB_G0282937, DDB_G0293846,
DDB_G0279497, DDB_G0273193, DDB_G0293570, vatB, DDB_G0268884, DDB_G0270972, DDB_G0268626, DDB_G0273707, DDB_G0267786, gpt8, DDB_G0286807, DDB_G0275959, lyrm7, chdh, DDB_G0294633, gdap2, DDB_G0268224, DDB_G0283455, DDB_G0290885, DDB_G0290319, agnF, tmem33, DDB_G0269062, rasV, DDB_G0280601,
tgrR2, ublcp1-1, hspG3, ppil3, DDB_G0292556, DDB_G0274163, DDB_G0272839, med7, tgrS1, DDB_G0280299, DDB_G0289497, cirh1a, DDB_G0283567, rad9, dph1, DDB_G0286685, DDB_G0269702, DDB_G0268400, DDB_G0277335, DDB_G0282011, DDB_G0280933, DDB_G0292340, syn7B, cupC, DDB_G0286135,
DDB_G0285797, tgrN1, DDB_G0294563, dclre1, fscH, DDB_G0270192, DDB_G0284171, DDB_G0268332, DDB_G0284625, vti1B, DDB_G0274399, DDB_G0277585, DDB_G0291618, DDB_G0271292, pigF, osbI, med8, DG1040, DDB_G0273387, mybC, sigH, DDB_G0277415, DDB_G0272656, DDB_G0270060, DDB_G0286487,
DDB_G0281613, DDB_G0276687, wdr61, DDB_G0284823, DDB_G0294292, DDB_G0268174, DDB_G0282951, DDB_G0277793, DDB_G0273727, DDB_G0291113, DDB_G0273023, DDB_G0270208, sigF, DDB_G0285517, DDB_G0267500, DDB_G0273079, DDB_G0274171, DDB_G0295767, DDB_G0278469, DDB_G0277253, DDB_G0286659, DDB_G0268232, DDB_G0277539, DDB_G0272530, DDB_G0290637,
DDB_G0277753, DDB_G0285737, fslM-1, DDB_G0293320, DDB_G0294629, DDB_G0286943, DDB_G0283817, DDB_G0270358, DDB_G0284705, ubqI, DDB_G0290631, DDB_G0278909, DDB_G0293116, DDB_G0286793, nup54, DDB_G0274739, allC, DDB_G0273253, DDB_G0283885, DDB_G0277049, DDB_G0291009, cinB, nol10, DDB_G0287397, DDB_G0290905,
DDB_G0276899, DDB_G0267942, DDB_G0271948, med25, wdr68, DDB_G0287491, DDB_G0282321, tgrG1, DDB_G0280691, comE, DDB_G0304561, gins1, DDB_G0283357, fam63A, DDB_G0282107, DG1054, xrcc3, fslQ, med22, DDB_G0276841, DDB_G0291578, DDB_G0275853, DDB_G0277575, sslA1, fam40,
DDB_G0277531, fam49, DDB_G0281781, ponL, vps36, DDB_G0275329, pspD, tmem184D, DDB_G0277495, DDB_G0276193, DDB_G0273701, DDB_G0270412, DDB_G0270604, DDB_G0289583, DDB_G0272919, pfdn5, DDB_G0274097, DDB_G0283523, DDB_G0290127, DDB_G0283843, jcdG, DDB_G0280201, DDB_G0281011, DDB_G0282121, alrB,
syf2, DDB_G0281819, DDB_G0282317, DDB_G0288745, fpgt, dpm2-1, DDB_G0287697, pfdn3, DDB_G0278007, DDB_G0285357, DDB_G0278981, prpf39, hspG7, DDB_G0272176, DDB_G0286287, DDB_G0275579, 7E, DDB_G0272232, DDB_G0267906, DDB_G0281187, DDB_G0290177, eftud2, DDB_G0286675, fcpA, cfaC,
DDB_G0286687, DDB_G0272338, DDB_G0302588, DDB_G0290291, DDB_G0269354, DDB_G0272152, DDB_G0283713, DDB_G0281263, DDB_G0267758, orcF, DDB_G0279535, crop, DDB_G0279571, osbL, tgrD1, DDB_G0286103, DDB_G0282325, DDB_G0292208, DDB_G0281019, thoc2, cupJ, DDB_G0288325, osbH, DDB_G0281261, DDB_G0272592,
DDB_G0272038, DDB_G0273765, DDB_G0269828, dhkK, DDB_G0269482, DDB_G0285215, fslP, DDB_G0275599, DDB_G0270194, DDB_G0289063, DDB_G0292464, sf3b2, med10, pyk, DG1110, cupI, sigI, DDB_G0270978, hspF-1, DDB_G0288143, DG1106, DDB_G0288091, DDB_G0269086, torA, ctu1,
alg10, DDB_G0286505, naglu, copE, aspS2, DDB_G0272620, vps20, DDB_G0281115, DDB_G0274891, cct7, cog1, DDB_G0273785, med27, DDB_G0270580, sigJ, tgrO4, DDB_G0289891, DDB_G0287367, DDB_G0276131, DDB_G0288869, cct6, DDB_G0281005, DDB_G0280165, DDB_G0279687, bub3,
cpnB-2, psmD7, DG1113, osbC, DDB_G0273393, DDB_G0281589, DDB_G0282161, wdr13, DDB_G0278561, DDB_G0277595, DDB_G0277235, DDB_G0275279, tmem120, DDB_G0283011, DDB_G0276013, DDB_G0279163, DDB_G0272744, DDB_G0276293, DDB_G0285073, tmem184A, DDB_G0289309, 2C, DDB_G0286625, DDB_G0285345, DDB_G0275929,
rabN1, DDB_G0274343, DDB_G0285901, DDB_G0277331, ucr, DDB_G0273745, DDB_G0288547, staA, DDB_G0287617, DDB_G0269684, DDB_G0274269, DDB_G0271742, DDB_G0273975, ccdc94, DDB_G0282323, DDB_G0285563, tmem184C, DDB_G0289975, DDB_G0290593, DDB_G0294603, DDB_G0270452, med15, DDB_G0269466, ksrA-1, DDB_G0288017,
vps28, DDB_G0277789, DDB_G0292524, gpt10, grwd1, ndufa5, DDB_G0274237, DDB_G0288475, DDB_G0290463, DDB_G0295807, eIF3s3, psiR, vps46, DDB_G0293826, ndufab1, nup210, DDB_G0286197, DDB_G0288841, DDB_G0267936, DDB_G0285497, DDB_G0286897, rasW, DDB_G0293204, rps27, DDB_G0277421,
phbB, DDB_G0284807, samkD, tmem128, sec13, DDB_G0274013, DDB_G0289707, DG1039, DDB_G0288009, DDB_G0283555, DDB_G0270746, DDB_G0284079, frmB, DDB_G0279041, DDB_G0283507, DDB_G0276467, DDB_G0291646, DDB_G0272947, DDB_G0275513, DDB_G0276413, DDB_G0290497, DDB_G0281803, DDB_G0272020, DDB_G0272456, zipA,
nol6, ctnB, snd1, DDB_G0288293, DDB_G0282655, tgrL1, DDB_G0293610, phf5a, mcfM, DDB_G0270330, DDB_G0285125, DDB_G0276097, DDB_G0288149, DDB_G0287837, DDB_G0286053, DDB_G0273361, abcF2, DDB_G0272610, DDB_G0286105, DDB_G0283437, DDB_G0293724, rasU, mon1, nubpl, DDB_G0276779,
DDB_G0278003, xpo4, DDB_G0280185, rabL, DDB_G0283271, DDB_G0284577, DDB_G0290371, DDB_G0284201, DDB_G0288185, scsC, DDB_G0279373, plrg1, pex13, DDB_G0268564, mfeA, gnt13, fslF, rab7B, tgrI3, DDB_G0289861, DDB_G0285837, DDB_G0277369, wdr36, DDB_G0271756, DDB_G0281707,
DDB_G0283091, spt6, DDB_G0280925, DDB_G0290225, DDB_G0279609, DDB_G0287015, DDB_G0283785, DDB_G0282935, abkD, DDB_G0277179, dph2, DDB_G0290041, DDB_G0290685, DDB_G0269070, hspG5, hspG10, DDB_G0278569, DDB_G0283295, fscB, DDB_G0270920, clkA, DDB_G0283719, spf27, tgrA1, DDB_G0290491,
dynE, nup93, DDB_G0267728, gdt5, tmem50, DDB_G0279293, DDB_G0288589, DDB_G0286703, DDB_G0274535, bkdB, vmp1, mtmr15, DDB_G0277741, DDB_G0279863, DDB_G0290465, ponK, psiJ, pex19, DDB_G0273413, phlp2, DDB_G0279297, DDB_G0281013, ponJ, txnl4a, DDB_G0291518,
DDB_G0272913, nup43, DDB_G0279251, DDB_G0276707, DDB_G0294573, DDB_G0294591, DDB_G0276259, spt4, DDB_G0278337, DDB_G0295817, DDB_G0282263, DDB_G0271516, mobC, DDB_G0274063, DDB_G0277209, DDB_G0282137, ost2, DDB_G0302530, DDB_G0285443, DDB_G0285447, DDB_G0269820, psiH, DDB_G0276219, DDB_G0290443, DDB_G0274699,
DDB_G0285985, DDB_G0269500, DDB_G0286667, dynF, prpf4B, DDB_G0280433, DDB_G0277213, psiQ, gnt14, DDB_G0280225, DDB_G0289577, fam45, fslO, tgrH1, DDB_G0291616, ltv1, vps52C, DDB_G0269082, DDB_G0304886, DDB_G0272316, DDB_G0270828, DDB_G0290617, DDB_G0277425, rpl38, tmem56C,
DDB_G0286795, DDB_G0272805, nudc, tspB, DDB_G0295789, ddi1, DDB_G0284149, DDB_G0274527, DDB_G0277417, gpt7, pex14, ddx56, lmcB, psmD10, DDB_G0293020, DDB_G0269566, DDB_G0272586, DDB_G0295665, DDB_G0292946, gdt1, DDB_G0289111, fnkD-2, DDB_G0294567, DDB_G0280235, DDB_G0284461,
DDB_G0280873, DDB_G0285807, DDB_G0270718, DDB_G0275253, tgrO3, cupH, pex16, DDB_G0276149, DDB_G0272614, DDB_G0287643, DDB_G0270496, DDB_G0274539, vps33, psiN, DDB_G0283067, ankrd39, DDB_G0271718, DDB_G0267458, DDB_G0269312, mms19, DDB_G0276999, DDB_G0293838, DDB_G0274609, DDB_G0289439, mfap1,
DDB_G0282761, DDB_G0287543, DDB_G0291754, echs1, DDB_G0286307, DDB_G0289143, DDB_G0292598, DDB_G0270750, jcdA, DDB_G0283499, DDB_G0271920, DD3-3, rcdII, DDB_G0286581, snf12-2, smp3, DDB_G0271032, DDB_G0288861, DDB_G0280929, DDB_G0289099, vps2A, DDB_G0293836, pldY, cand1, pks2,
pex11, DDB_G0288911, psmD13, osbD, DDB_G0275797, DDB_G0282643, DDB_G0293498, tcp1, DDB_G0268458, DDB_G0291133, DDB_G0288651, DDB_G0284757, DDB_G0278065, DDB_G0284163, mipA, DDB_G0289893, tmem144A, polA3, DDB_G0289027, acly, DDB_G0290167, adcE, DDB_G0287129, TFIIIA, DDB_G0275215,
DDB_G0286589, DDB_G0285045, DDB_G0286811, DDB_G0283505, nedd8l2, DDB_G0279539, DDB_G0268246, psiC, DDB_G0279369, DDB_G0281017, DG1007, DDB_G0277895, DDB_G0293028, DDB_G0295691, gcvH5, DDB_G0292186, DDB_G0272897, DDB_G0279205, DDB_G0287949, sep15, DDB_G0285917, DDB_G0284999, DDB_G0283707, DDB_G0272658, DDB_G0279375,
DDB_G0295483, DDB_G0284777, DDB_G0277993, DDB_G0277625, DDB_G0293746, DDB_G0293626, DDB_G0281015, DDB_G0284283, prafB, sdh, DDB_G0285445, DDB_G0270402, DDB_G0275951, DDB_G0280705, DDB_G0269418, DDB_G0288519, DDB_G0281189, DDB_G0286315, smlA, rsc11-2, DDB_G0268264, psmB3, DDB_G0293638, DDB_G0279265, DDB_G0274657,
DDB_G0280131, ttc4, mpp10, DDB_G0289453, DDB_G0271388, DDB_G0293316, DG1112, wdr91, DDB_G0291392, smc6, osbE, yipf6, DDB_G0295475, dio3, DDB_G0284367, DDB_G0277731, DDB_G0288569, DDB_G0280803, ctnC, DDB_G0289901, vps13D, wdr57, DDB_G0288989, DDB_G0273453, DDB_G0289943,
DDB_G0277769, DDB_G0286005, hspG2, DDB_G0291472, expl5, DDB_G0275849, DDB_G0275379, DDB_G0288129, romo1, fscC, ncstn, DDB_G0291141, DDB_G0290543, DDB_G0292648, DDB_G0268170, DDB_G0287751, DDB_G0295797, DDB_G0285853, DDB_G0277653, syn8B, DDB_G0273449, DDB_G0283139, utp5, elp2, DDB_G0285081,
psiO, DDB_G0293934, DDB_G0283517, prdx4, DDB_G0272939, DDB_G0292858, DG1022, DDB_G0273989, cnrB, DDB_G0272674, med20, ublcp1-2, DDB_G0283125, gcvH1, DDB_G0280451, DDB_G0267434, DDB_G0275289, fslM-2, DDB_G0293620, ypel, DDB_G0272901, DDB_G0275547, DDB_G0273201, DDB_G0294627, DDB_G0274549,
DDB_G0295771, docA, DDB_G0295783, helB1, psenB, DDB_G0275713, DDB_G0281001, DDB_G0290433, wdr12, DDB_G0282903, gtf2h1, DDB_G0277323, DDB_G0286689, DDB_G0294593, DDB_G0275271, lvsB, DDB_G0272178, DDB_G0281291, DDB_G0283759, gerA, DDB_G0274367, DDB_G0277031, DDB_G0271656, DDB_G0268652, DDB_G0289693,
DDB_G0267742, DDB_G0287651, DDB_G0288111, DDB_G0285729, DDB_G0292252, DDB_G0291396, DDB_G0282801, gerC, DDB_G0280323, DDB_G0271220, tmcB, DDB_G0280885, DDB_G0268048, gcvH2, DDB_G0286707, DDB_G0271430, hspG1, DDB_G0285781, DDB_G0289461, DDB_G0272146, DDB_G0293754, DDB_G0268328, DDB_G0280181, cpnB-1, mad1,
DDB_G0279979, DDB_G0267680, gpt5, CYP524A1, DDB_G0295843, wimA, DDB_G0270376, DDB_G0287111, fscE, sapA, DDB_G0287157, DDB_G0279967, DDB_G0276867, hspK, DDB_G0286651, DDB_G0269572, DDB_G0273289, DDB_G0279791, gnb1l, gcvH4, DDB_G0293278, DDB_G0278163, DDB_G0283731, DDB_G0279069, DDB_G0279939,
DDB_G0273221, DDB_G0281195, purD, nat10, DDB_G0277941, wdr4, DDB_G0285043, DDB_G0272396, wdr18, DDB_G0278951, DDB_G0283501, DDB_G0267958, DDB_G0288723, DDB_G0279467, DDB_G0286063, DDB_G0268346, osbF, DDB_G0282953, DDB_G0285769, DDB_G0280559, prpf38b, cnrI, lyrm4, DDB_G0275161, fam91,
p17, ddx41, DDB_G0293322, DDB_G0280477, expl2, gxcKK, DDB_G0286225, DDB_G0291574, DDB_G0293762, psiI, sigE, DDB_G0280993, DDB_G0276361, fslK, DDB_G0283007, sigD, ergic3, DDB_G0276503, DDB_G0281067, DDB_G0269818, DDB_G0277639, DDB_G0275975, tspC, DDB_G0273043, bud31,
DDB_G0280467, DDB_G0280159, DDB_G0267590, psiK, DDB_G0286021, DDB_G0293362, DDB_G0283797, DDB_G0281923, DDB_G0275801, DDB_G0275981, DDB_G0270788, DDB_G0269850, tmem115, DDB_G0273181, DDB_G0275413, DDB_G0269478, DDB_G0281099, DDB_G0292518, DDB_G0292140, dtfA, tgrO2, wdr24, psiP, DDB_G0268640, DDB_G0295479,
prpf38a, DDB_G0270864, wdr75, prafA, cfaA, DDB_G0276069, DDB_G0280097, DDB_G0283869, cpnF, DDB_G0274661, expl6, DDB_G0274039, DDB_G0276231, DDB_G0280279, wdr3, DDB_G0282307, DDB_G0284895, DDB_G0269390, DDB_G0277661, DDB_G0290675, DDB_G0287405, DDB_G0281611, DDB_G0271712, DDB_G0285245, DDB_G0286543,
DDB_G0274465, tgrC3, DDB_G0283395, DG1003, fam32, DDB_G0275227, DDB_G0277137, abkB, yipf1, DDB_G0283887, anapc4, DDB_G0283493, DDB_G0286779, DD7-1, ponH, DDB_G0268010, vps60, DDB_G0291342, DDB_G0276347, colC, DDB_G0290591, cog4, vta1, DDB_G0284161, DDB_G0279829,
tgrB2, DDB_G0290887, DDB_G0281815, DDB_G0283353, roco9, snf12-1, DDB_G0282729, DDB_G0282005, tgrC5, DDB_G0274299, DDB_G0287957, cog6, DDB_G0283019, eppA, DDB_G0282611, rsc11-1, DDB_G0285943, DDB_G0278719, DDB_G0267856, DDB_G0272724, selk, DDB_G0278315, DDB_G0274785, cdc123, DDB_G0286295,
DDB_G0267684, DDB_G0283511, DDB_G0276861, DG1122, DDB_G0288281, DDB_G0294555, DDB_G0275767, orcA, DDB_G0281597, DDB_G0273809, sf3a2, DDB_G0277697, dcd1B, DDB_G0286661, cupF, DDB_G0284931, DDB_G0276251, DDB_G0267692, DDB_G0283443, DDB_G0277679, DDB_G0281377, tmem208, DDB_G0287219, DDB_G0275377, DDB_G0287209,
sympk, DDB_G0289947, DDB_G0281691, DDB_G0283989, DDB_G0288887, DDB_G0270364, mon2, DDB_G0278115, DDB_G0276569, colA, DDB_G0275305, DDB_G0270692, DDB_G0280209, DDB_G0288815, dhx8, DG1060, DDB_G0293676, psmD11, DDB_G0295841, psmB4-2, DDB_G0285969, psmB4-1, DDB_G0283691, sas10, tmem144B,
DDB_G0285663, DDB_G0280417, alxA, vps2B, mobA, DDB_G0267848, DDB_G0278553, DDB_G0280921, DDB_G0270388, tmem93, DDB_G0292976, psiL, rabT2, fslE, DDB_G0281363, DDB_G0286867, DDB_G0274499, bms1l, DDB_G0289985, wdr85, DDB_G0294382, DDB_G0267964, polB, DDB_G0275467, DDB_G0271714,
DDB_G0284661, DDB_G0286657, DDB_G0287477, DDB_G0285631, DDB_G0295823, DDB_G0270798, DDB_G0267872, fnkC, gpsn2, DDB_G0285867, DDB_G0272881, DDB_G0287935, psiG-2, DDB_G0276319, DDB_G0280215, 29C, rae1, vps13E, DDB_G0282319, DDB_G0272642, DDB_G0289033, DDB_G0275063, DDB_G0276179, cnrO, DDB_G0275707,
DDB_G0270438, adcD, DDB_G0284073, DDB_G0283871, DDB_G0294611, DDB_G0284767, DDB_G0288635, spiA, DDB_G0274305, crtp2, mrrA, DDB_G0277227, DDB_G0284441, DDB_G0268398, psmD12, ccbl, rabT1, DDB_G0283519, DDB_G0276685, xpr1, DDB_G0293404, DDB_G0276811, cdc40, DDB_G0284671, DDB_G0286593,
DDB_G0282239, rabO, DDB_G0270368, DDB_G0287003, gpt4, DDB_G0280085, DDB_G0293704, DDB_G0282957, DDB_G0275129, DDB_G0278243, DDB_G0274617, cupB, trappc10-2, DDB_G0285981, DDB_G0281199, DDB_G0268590, ubl5, DDB_G0284941, DDB_G0287005, DDB_G0279985, tgrI2, DDB_G0271242, tgrP1, DDB_G0290573, DDB_G0281113,
sigG, DDB_G0269740, DDB_G0272420, DDB_G0293074, abhd, DDB_G0277313, copG, DDB_G0292978, pccA, DDB_G0292148, cwc15-1, DDB_G0275255, rabG2, DDB_G0280305, DDB_G0284701, DDB_G0286243, DidioMp21, yipf5, cfaB, dnajc3, ilvB, smc4, dcd1A, DDB_G0278773, DDB_G0268360,
DDB_G0290387, DDB_G0268172, DDB_G0274821, mpdu1, DDB_G0273559, trmt6, pfdn1, DDB_G0283481, DDB_G0292454, Ddaco, DDB_G0280089, DDB_G0271716, atg9, cupD, DDB_G0285567, DDB_G0277659, pfdn2, DDB_G0281617, sglB, morg1, expl7, DDB_G0294631, DDB_G0287403, DDB_G0284925, DDB_G0285189,
DDB_G0268646, ciao1, DDB_G0293890, DDB_G0267862, DDB_G0273021, DDB_G0276063, DDB_G0269342, DDB_G0289887, DDB_G0280867, DDB_G0294585, DDB_G0278373, utp11, tgrI1, DDB_G0285233, DDB_G0273591, ctns, hspF-2, DDB_G0290235, DDB_G0287745, DDB_G0272052, DDB_G0277667, sgkC, DDB_G0271818, DDB_G0292334, wdr7,
smc5, DDB_G0294621, DDB_G0287863, pfdn4, tmem14A, gdt7, DDB_G0277533, DDB_G0273565, DDB_G0291318, DDB_G0290651, DDB_G0287645, DDB_G0272718, DDB_G0284315, wdr46, DDB_G0295781, DDB_G0272416, DDB_G0270760, DDB_G0276477, DDB_G0289381, DDB_G0283503, srrm1, DDB_G0271110, DDB_G0277291, cnrC, DDB_G0281417,
tmem111, DDB_G0292248, DDB_G0292256, rrpC, DDB_G0288355, psiM, DDB_G0277643, DDB_G0283595, DDB_G0293810, sigL-1, DDB_G0290799, DDB_G0276925, DDB_G0291902, DDB_G0271892, cog7, DDB_G0277083, DDB_G0270324, DDB_G0285907, cnrJ, scfd2, DDB_G0283787, DDB_G0274309, DDB_G0277249, DDB_G0295793, DDB_G0293842,
jcdF, gpt9, DDB_G0290223, DDB_G0294619, DDB_G0278013, msp, DDB_G0287633, DDB_G0270600, DDB_G0284169, DDB_G0278393, DDB_G0269670, bub2, DDB_G0281509, DDB_G0271074, DDB_G0286311, tgrC2, smu1, DDB_G0273597, DDB_G0268892, DDB_G0268746, rrs1, DDB_G0282017, fnkD-1, DDB_G0291576

Identifier: GO:0003674
Synonyms: molecular function
Child terms with annotated genes: cytoskeletal motor activity (31); catalytic activity (3610); signal sequence receptor activity (8); structural molecule activity (295); transporter activity (419); binding (3552); electron transfer activity (39); antioxidant activity (34); cargo receptor activity (11); protein folding chaperone (42); translation regulator activity (7); molecular transducer activity (69); molecular adaptor activity (197); toxin activity (13); molecular function regulator activity (536); molecular carrier activity (105); transcription regulator activity (195); general transcription initiation factor activity (25); molecular sequestering activity (6); molecular template activity (1); fusogenic activity (28); ATP-dependent activity (447); RNA folding chaperone (1); protein-containing complex destabilizing activity (3); protein-containing complex stabilizing activity (2); pore-forming activity (2); molecular tag activity (20); translation factor activity (65)
